Organism: Synechococcus elongatus PCC 7942
Source: iModulonDB, dataset elprecise300
Method: independent component analysis of an RNA expression compendium
Expression variance explained: 0.28%

Member genes:
- Synpcc7942_0013
- Synpcc7942_0905
- Synpcc7942_0906
- Synpcc7942_0907

iModulon: SG_5 iModulon
Category: single_gene
